ERF (ETS2 repressor factor) (part 1 of 3)
Homo sapiens, GTRD 20.06

Method: at least one ChIP-seq meta-cluster of the factor in the promoter, -1000 to +100 bp from the transcription start site

Bound genes (7647):
A1CF, A2M, AADAT, AAGAB, AAK1, AAR2, AASDH, AATBC, AATF, ABCA11P, ABCA17P, ABCA3, ABCA4, ABCB4, ABCB8, ABCB9, ABCC12, ABCC3, ABCC4, ABCC5-AS1, ABCF2, ABCF3, ABHD10, ABHD11, ABHD13,
ABHD14A, ABHD14A-ACY1, ABHD14B, ABHD16A, ABHD17A, ABHD5, ABHD8, ABI1, ABITRAM, ABLIM1, ABLIM3, ABRAXAS2, ABT1, ABTB3, AC002128.2, AC002470.1, AC004053.1, AC004069.1, AC004233.1, AC004233.2, AC004241.4, AC004825.2, AC004839.2, AC004870.4, AC004895.1,
AC004908.2, AC005100.1, AC005225.2, AC005229.4, AC005280.1, AC005288.1, AC005332.4, AC005342.1, AC005523.1, AC005614.1, AC005696.1, AC005746.2, AC005972.1, AC005972.3, AC006026.3, AC006157.1, AC007250.1, AC007405.2, AC007637.1, AC007881.3, AC007991.3, AC008440.3, AC008443.4, AC008572.1, AC008667.3,
AC008667.4, AC008686.1, AC008734.2, AC008735.2, AC008763.1, AC009061.1, AC009126.1, AC009133.2, AC009133.4, AC009229.2, AC009269.5, AC009309.1, AC009720.1, AC009961.1, AC010198.1, AC010319.3, AC010319.5, AC010327.5, AC010654.1, AC010745.4, AC010761.6, AC010997.3, AC011005.4, AC011374.1, AC011445.2,
AC011450.1, AC011466.1, AC011731.1, AC011815.1, AC012291.2, AC012313.9, AC012366.1, AC012485.1, AC012506.2, AC012615.1, AC013546.1, AC015802.3, AC015802.5, AC015849.2, AC016722.3, AC016738.1, AC016831.1, AC016876.3, AC017083.1, AC017104.3, AC018653.1, AC018690.1, AC019131.1, AC020656.1, AC020978.4,
AC022113.1, AC022146.2, AC022364.1, AC022498.1, AC022509.4, AC022511.1, AC022613.2, AC022784.3, AC024267.6, AC025048.1, AC025437.4, AC025437.5, AC025766.1, AC026191.1, AC026691.1, AC027031.2, AC027277.2, AC027307.1, AC027682.6, AC034102.3, AC048383.1, AC051619.6, AC063962.1, AC064801.1, AC064807.3,
AC067747.1, AC067930.1, AC068205.2, AC068295.1, AC068389.2, AC068724.1, AC068790.7, AC068831.6, AC068987.2, AC073263.2, AC073314.1, AC073657.1, AC073957.1, AC074044.1, AC074286.1, AC078802.1, AC078846.1, AC079305.1, AC079414.3, AC080013.5, AC083843.2, AC084082.1, AC084871.1, AC087239.1, AC087388.1,
AC087392.5, AC087749.2, AC090206.1, AC090409.1, AC090607.5, AC090844.2, AC091045.1, AC091062.1, AC091180.3, AC091271.1, AC092120.1, AC092159.3, AC092431.1, AC092675.1, AC092675.2, AC092720.1, AC092944.1, AC093152.1, AC093248.1, AC093503.1, AC093512.1, AC093523.1, AC093620.1, AC093904.1, AC096920.1,
AC097641.2, AC098614.1, AC098934.4, AC099343.2, AC099811.5, AC100791.1, AC100835.1, AC103591.3, AC103952.1, AC104506.1, AC104984.1, AC106028.2, AC106874.1, AC108868.2, AC110285.5, AC110760.1, AC110769.2, AC112907.1, AC114401.1, AC114488.3, AC114956.1, AC116025.2, AC118553.1, AC118658.1, AC118754.2,
AC119427.1, AC120024.1, AC121761.2, AC123595.2, AC124276.1, AC125494.1, AC125603.1, AC125603.3, AC126763.1, AC127002.2, AC128709.1, AC128709.3, AC130343.2, AC132872.1, AC133550.3, AC133552.5, AC133919.1, AC133919.2, AC134312.6, AC134349.1, AC134682.1, AC135050.5, AC137590.2, AC138207.4, AC138932.2,
AC140725.1, AC145207.7, AC145285.3, AC233992.3, AC242426.2, AC242426.3, AC243585.2, AC243960.3, AC244453.2, AC245014.1, AC245014.3, AC254629.1, AC254633.1, ACAA1, ACACB, ACAD10, ACAD11, ACAD8, ACADM, ACADSB, ACAT1, ACBD3, ACBD4, ACBD5, ACBD7,
ACER2, ACHE, ACIN1, ACLY, ACOT11, ACOT13, ACOT2, ACOT6, ACOT7, ACOT8, ACOX3, ACP1, ACP2, ACP3, ACSF3, ACSL3, ACSL6, ACSM1, ACSM2B, ACSM5, ACTB, ACTG1, ACTL6B, ACTN1, ACTN1-DT,
ACTN2, ACTN3, ACTR3, ACTR3C, ACTR6, ACVR1, ACVR1B, ACY1, ACY3, ACYP2, ADAM10, ADAM15, ADAM17, ADAM22, ADAM28, ADAM29, ADAMTS14, ADAMTS3, ADAMTS6, ADAMTS7P4, ADAMTSL3, ADAMTSL4, ADAMTSL5, ADAP2, ADAR,
ADAT1, ADAT2, ADCK5, ADCY1, ADD2, ADD3, ADGRA2, ADGRA3, ADGRA3P1, ADGRB3, ADGRE3, ADGRE5, ADGRG1, ADH5, ADH6, ADHFE1, ADIPOR2, ADNP, ADORA2A, ADPGK, ADPRHL1, ADPRS, ADRA1A, ADRA1D, ADRM1,
ADSL, ADSS1, AEBP2, AF015720.1, AFDN, AFF1, AFF4, AFF4-DT, AFG2A, AFG2B, AFG3L2, AFMID, AGAP2, AGAP3, AGBL5, AGBL5-AS1, AGFG1, AGK, AGK-DT, AGL, AGO2, AGO3, AGPAT5, AGT, AHCYL1,
AHI1, AHI1-DT, AHSA2P, AIDA, AIFM1, AIG1, AIMP2, AIPL1, AIRN, AJUBA, AK3, AK7, AKAIN1, AKAP1, AKAP11, AKAP17A, AKAP19, AKAP2, AKIRIN1, AKR1A1, AKT1S1, AL008718.2, AL020997.2, AL021393.1, AL021578.1,
AL022157.1, AL022318.1, AL023806.1, AL023881.1, AL031429.2, AL031665.2, AL033528.2, AL034428.1, AL035420.3, AL049780.2, AL049794.2, AL050320.1, AL117335.1, AL117378.2, AL118558.3, AL121906.1, AL132711.1, AL133410.1, AL133467.2, AL133551.1, AL135878.1, AL136309.4, AL136376.1, AL136987.1, AL137060.3,
AL137802.2, AL137856.1, AL138760.1, AL138762.1, AL138831.2, AL138899.1, AL139035.1, AL139120.1, AL157392.3, AL157392.5, AL157888.1, AL157904.1, AL157937.1, AL158835.2, AL160291.1, AL160313.1, AL161668.4, AL161669.3, AL161756.1, AL161757.2, AL161772.1, AL161782.1, AL162231.2, AL162311.3, AL162591.2,
AL163953.1, AL353708.3, AL353732.1, AL353803.4, AL354707.1, AL354813.1, AL354892.2, AL354984.2, AL355303.1, AL355472.2, AL355870.1, AL356133.2, AL356310.1, AL356488.2, AL357033.3, AL357314.1, AL358933.1, AL359397.1, AL359878.1, AL360012.1, AL365356.4, AL390195.1, AL390866.1, AL391069.3, AL392172.1,
AL445309.1, AL450267.1, AL450468.2, AL451007.2, AL451085.1, AL499627.1, AL512506.1, AL513314.1, AL513320.1, AL589990.1, AL590787.1, AL590867.1, AL591167.1, AL591222.1, AL591845.1, AL596094.1, AL627171.1, AL645608.1, AL645924.1, AL662844.4, AL691482.3, AL731577.2, AL731684.1, AL732314.6, AL807740.1,
ALAS1, ALB, ALCAM, ALDH18A1, ALDH1A2, ALDH1A3, ALDH1B1, ALDH1L1, ALDH1L1-AS2, ALDH2, ALDH3A2, ALDH3B1, ALDH3B2, ALDH5A1, ALDOA, ALDOC, ALG1, ALG10, ALG10B, ALG12, ALG1L9P, ALG3, ALG5, ALG8, ALKBH1,
ALKBH2, ALKBH3, ALKBH4, ALMS1, ALOX5, ALPK1, ALPL, ALYREF, AMBP, AMD1, AMER3, AMIGO1, AMMECR1L, AMN, AMN1, AMN1-AS1, AMOTL2, AMPD3, AMZ1, ANAPC1, ANAPC11, ANAPC15, ANAPC16, ANAPC2, ANAPC4,
ANAPC5, ANGEL1, ANK3, ANKAR, ANKEF1, ANKFY1, ANKH, ANKHD1, ANKHD1-DT, ANKHD1-EIF4EBP3, ANKLE2, ANKMY2, ANKRA2, ANKRD1, ANKRD11, ANKRD13A, ANKRD13C, ANKRD13C-DT, ANKRD13D, ANKRD17, ANKRD17-DT, ANKRD20A3P, ANKRD20A5P, ANKRD24, ANKRD26P4,
ANKRD31, ANKRD33BP1, ANKRD34C-AS1, ANKRD36, ANKRD36B, ANKRD36C, ANKRD40, ANKRD42, ANKRD42-DT, ANKRD49, ANKRD53, ANKRD54, ANKRD55-AS1, ANKRD6, ANKS1A, ANKS6, ANO1, ANO10, ANO3, ANO6, ANO7, ANO8, ANP32E, ANTKMT, ANXA2,
ANXA4, AOPEP, AP000721.2, AP000769.2, AP000892.1, AP000894.4, AP001062.2, AP001160.3, AP001432.1, AP001437.1, AP001453.1, AP001625.2, AP002478.2, AP002761.4, AP003031.1, AP003068.1, AP003119.3, AP003128.1, AP003419.2, AP003419.3, AP005329.3, AP1AR, AP1B1, AP1G1, AP1G2,
AP1M1, AP1S1, AP2A1, AP2B1, AP2M1, AP3B1, AP3B2, AP3S1, AP3S2, AP4B1, AP4E1, AP4M1, AP5S1, APAF1, APBB1, APBB2, APEH, APH1A, API5, APLP2, APMAP, APOA1, APOA2, APOC3, APOD,
APOF, APOL2, APOL3, APOOL, APPBP2, APPL1, APPL2, APTX, AQP10, AQP5, AQP5-AS1, AQP7, AQR, ARAP1, ARB2A, AREL1, ARF3, ARF4, ARFGAP1, ARFGEF2, ARFRP1, ARG2, ARHGAP1, ARHGAP11A, ARHGAP11B-DT,
ARHGAP18, ARHGAP22, ARHGAP23, ARHGAP25, ARHGAP26, ARHGAP29, ARHGAP31-AS1, ARHGAP42, ARHGAP44, ARHGAP45, ARHGAP6, ARHGDIA, ARHGEF1, ARHGEF11, ARHGEF12, ARHGEF16, ARHGEF17, ARHGEF25, ARHGEF26, ARHGEF28, ARHGEF3, ARHGEF38, ARHGEF39, ARHGEF7, ARID1A,
ARID1B, ARID2, ARID3B, ARID4A, ARID5B, ARIH1, ARIH2, ARK2N, ARL11, ARL14EPL, ARL15, ARL4D, ARL5B, ARL6, ARL6IP4, ARL6IP5, ARL6IP6, ARL8B, ARLN, ARMC2, ARMC6, ARMC7, ARMH1, ARPC1A, ARPC2,
ARPC3, ARPC5L, ARPP19, ARRDC2, ARRDC3, ARRDC3-AS1, ARSD, ARSG, ARSK, ART5, ARX, ASAH1, ASAH2B, ASAP1, ASAP3, ASB1, ASB5, ASB6, ASCC1, ASCC2, ASH1L, ASIC1, ASL, ASNS, ASPHD2,
ASPNAT, ASPSCR1, ASTE1, ASTN2, ASXL1, ATAD1, ATAD3A, ATAD3B, ATAD5, ATE1, ATF3, ATF6, ATF6-DT, ATF7, ATF7-NPFF, ATF7IP, ATF7IP2, ATG12, ATG14, ATG16L1, ATG2A, ATG4B, ATG4C, ATG5, ATG7,
ATIC, ATL2, ATL3, ATMIN, ATN1, ATOH8, ATOSA, ATOX1, ATP10A, ATP13A1, ATP13A4, ATP1A1-AS1, ATP2A2, ATP2B4, ATP5F1B, ATP5F1E, ATP5IF1, ATP5MC2, ATP5MF, ATP5MF-PTCD1, ATP5MJ, ATP5MK, ATP5PF, ATP6AP1, ATP6AP1-DT,
ATP6V0A1, ATP6V0CP3, ATP6V0D1, ATP6V0D1-DT, ATP6V0E1, ATP6V1B1-AS1, ATP6V1B2, ATP6V1C2, ATP6V1D, ATP6V1G2, ATP6V1G2-DDX39B, ATP6V1H, ATP7A, ATP7B, ATP8B1, ATP8B1-AS1, ATP8B4, ATPSCKMT, ATR, ATRAID, ATRN, ATXN10, ATXN1L, ATXN2, ATXN2-AS,
ATXN2L, ATXN7L1, AUH, AUNIP, AURKAIP1, AVPI1, AVPR1A, AXIN1, AXIN2, AZI2, B2M, B3GALT9, B3GAT3, B3GLCT, B3GNT8, B4GALNT1, B4GALT2, B4GALT4, B4GALT7, BABAM1, BACC1, BACE1, BACH2, BAHCC1, BAIAP2,
BAIAP2-DT, BAMBI, BANF1, BANK1, BANP, BAP1, BARHL1, BAX, BAZ2A, BBIP1, BBLN, BBOX1, BBS1, BBS10, BBS4, BCAM, BCAP29, BCAR1, BCAR3, BCAS4, BCAT2, BCCIP, BCDIN3D, BCKDHA, BCKDHB,
BCKDK, BCL10, BCL2L11, BCL2L13, BCL2L14, BCL2L2, BCL2L2-PABPN1, BCL3, BCL6B, BCL9L, BCS1L, BCYRN1, BDNF-AS, BECN1, BEND3, BEND7, BET1L, BEX3, BHLHA15, BICD1, BICDL1, BID, BIN1, BIN3, BIRC5,
BKGD, BLMH, BLOC1S1, BLOC1S2, BLOC1S4, BLOC1S6, BLTP1, BLTP2, BLZF1, BMF, BMI1, BMP2K, BMP2K-DT, BMPER, BMS1, BMS1P4, BMS1P4-AGAP5, BNIP1, BNIP3, BOD1L1, BOK, BOLA1, BORCS8, BPNT1, BRAP,
BRCA1, BRCA2, BRD1, BRD2, BRD4, BRD7, BRD8, BRD9, BRD9P1, BRF2, BRI3, BRINP3, BRINP3-DT, BRIX1, BRK1, BRME1, BRMS1, BROX, BRPF3, BRWD3, BSX, BTAF1, BTBD19, BTBD2, BTF3L4,
BTG3, BTNL12P, BUB1B, BUD13, BUD13-DT, BUD23, BUD31, BX284668.6, BZW1, BZW1-AS1, BZW2, C10orf88, C11orf24, C11orf52, C11orf58, C11orf68, C11orf98, C12orf57, C12orf60, C12orf76, C14orf119, C14orf93, C15orf40, C16orf46, C17orf58,
C17orf75, C18orf54, C19orf12, C19orf25, C19orf47, C19orf53, C1D, C1GALT1C1L, C1orf105, C1orf116, C1orf122, C1orf159, C1orf21, C1orf226, C1orf35, C1orf52, C1QL4, C1QTNF1, C1RL, C1S, C22orf39, C22orf46P, C2CD3, C2CD4A, C2CD5,
C2orf42, C2orf68, C2orf72, C3orf38, C3orf52, C4BPB, C4orf46, C5AR1, C5orf15, C5orf34, C5orf63, C6orf120, C6orf132, C6orf47, C6orf52, C6orf89, C7orf25, C7orf57, C8G, C8orf33, C8orf82, C9, C9orf163, C9orf40, C9orf72,
C9orf78, CA10, CA13, CA5A, CA8, CAAP1, CAB39, CABIN1, CABP1-DT, CACNA1B, CACNA1D, CACNA2D2, CACNA2D4, CACNG2, CACTIN, CADM1, CADPS, CALB1, CALB2, CALD1, CALM1, CALM2, CALM3, CAMK2B, CAMK2D,
CAMK2G, CAMSAP3, CANT1, CANX, CAP1, CAP1P2, CAPN10, CAPRIN1, CAPRIN2, CAPS2, CAPZA2, CARD10, CARD14, CARD19, CARD8, CARMIL2, CARS1, CARS2, CASC11, CASD1, CASKIN2, CASP4, CASP6, CASP8, CASP9,
CASTOR3P, CASZ1, CATSPER2P1, CATSPERD, CATSPERG, CBFA2T2, CBFB, CBLL1, CBLL1-AS1, CBLN3, CBX2, CBX8, CC2D1A, CC2D1B, CCAR1, CCAR2, CCDC102B, CCDC106, CCDC107, CCDC110, CCDC117, CCDC120, CCDC121, CCDC125, CCDC126,
CCDC13-AS1, CCDC136, CCDC137, CCDC142, CCDC144CP, CCDC146, CCDC149, CCDC150, CCDC157, CCDC159, CCDC174, CCDC183, CCDC192, CCDC24, CCDC25, CCDC3, CCDC34, CCDC39-AS1, CCDC57, CCDC59, CCDC66, CCDC7, CCDC71, CCDC77, CCDC78,
CCDC83, CCDC85A, CCDC86, CCDC86P2, CCDC88A, CCDC88B, CCDC88C, CCDC88C-DT, CCDC9, CCDC91, CCDC92B, CCDC93, CCDC9B, CCER1, CCL20, CCNA2, CCNC, CCND1, CCND3, CCNDBP1, CCNE2, CCNG2, CCNH, CCNI, CCNJL,
CCNL1, CCNQ, CCNT1, CCP110, CCT2, CCT4, CCT5, CCT7, CCT8, CCZ1, CCZ1B, CCZ1P1, CD22, CD247, CD248, CD274, CD2BP2, CD300LG, CD320, CD37, CD46, CD59, CD80, CD8A, CDADC1,
CDAN1, CDC123, CDC20, CDC20-DT, CDC23, CDC25B, CDC25C, CDC26, CDC27, CDC37L1, CDC37L1-DT, CDC42BPA, CDC42SE1, CDC45, CDC6, CDC73, CDCA2, CDCA4, CDCA5, CDH1, CDH13-AS2, CDH23, CDH24, CDH26, CDIP1,
CDIPT, CDIPTOSP, CDK11A, CDK11B, CDK12, CDK13, CDK4, CDK5R1, CDK5RAP1, CDK9, CDKL1, CDKL3, CDKL4, CDKN1A, CDKN2C, CDKN3, CDON, CDR2, CDRT15P3, CDT1, CDYL, CEACAM1, CEACAM7, CELF1, CELF4,
CELSR1, CELSR2, CENPA, CENPB, CENPC, CENPE, CENPF, CENPK, CENPL, CENPO, CENPP, CENPQ, CENPT, CENPU, CEP112, CEP135, CEP15, CEP162, CEP164, CEP192, CEP44, CEP55, CEP68, CEP76, CEPT1,
CERS1, CERS2, CERS6, CES2, CETN3, CETN3-AS1, CFAP20, CFAP210, CFAP276, CFAP298, CFAP298-TCP10L, CFAP410, CFAP418, CFAP52, CFAP53, CFAP54, CFAP57, CFAP61, CFAP65, CFAP65-AS1, CFAP68, CFAP74, CFAP90, CFAP97, CFAP97P1,
CFAP99, CFL1, CFL1P1, CFL2, CFLAR, CFLAR-AS1, CGB7, CGGBP1, CGN, CGRRF1, CHAF1B, CHCHD1, CHCHD2, CHCHD5, CHCHD7, CHD1L, CHD2, CHD3, CHD4, CHD6, CHD8, CHDH, CHEK2, CHFR, CHID1,
CHIT1, CHKA, CHKB, CHKB-DT, CHLSN, CHML, CHMP1B, CHMP2A, CHMP3, CHMP4C, CHMP7, CHN1, CHN2, CHORDC1, CHP1, CHPF2, CHPT1, CHRAC1, CHRDL2, CHRNA4, CHRNA7, CHST13, CHST8, CHUK, CIAO2B,
CIAO3, CIAPIN1, CIB2, CIB4, CIDEC, CIDECP1, CIMIP2C, CIMIP5, CIMIP6, CIPC, CIRSR, CISD1, CISD3, CISH, CITED1, CITED2, CIZ1, CKAP5, CKLF, CKLF-CMTM1, CKMT2-AS1, CKS2, CLASP1, CLASRP, CLCF1,
CLCN3, CLCN4, CLCN5, CLDN10, CLDN14, CLDN23, CLEC16A, CLINT1, CLK2, CLK3, CLN5, CLN6, CLNS1A, CLPB, CLPP, CLPTM1L, CLTB, CLTC, CLUH, CLUL1, CLVS1, CMBL, CMC1, CMTM3, CMTR1,
CMTR2, CNBD2, CNEP1R1, CNIH3-AS2, CNOT10, CNOT12, CNOT2, CNOT4, CNPPD1, CNST, CNTD1, CNTN2, CNTNAP2, CNTNAP5, CNTNAP5-DT, CNTRL, COA1, COA3, COA4, COA5, COASY, COG3, COG4, COG8, COIL,
COL16A1, COL19A1, COL27A1, COL4A2, COL9A3, COLEC12, COMMD1, COMMD10, COMMD2, COMMD4, COMMD5, COMMD6, COMMD7, COMMD8, COMMD9, COMT, COMTD1, COPA, COPB1, COPB2, COPB2-DT, COPG1, COPS2, COPS4, COPS5,
COPS6, COPS7A, COPS7B, COPS8, COPS8-DT, COPS9, COQ2, COQ7, COQ8A, COQ8B, COQ9, CORO6, CORO7, CORO7-PAM16, COSMOC, COX10, COX10-DT, COX11, COX16, COX17, COX19, COX4I1, COX6B1, COX6C, COX7A2,
COX7C, COX8A, CP, CPAP, CPB2, CPB2-AS1, CPD, CPE, CPEB3, CPEB4, CPLANE2, CPLX2, CPLX3, CPNE8, CPOX, CPQ, CPS1, CPSF1, CPSF6, CPSF7, CPT1B, CPVL, CRABP2, CRACR2B, CRADD,
CRBN, CREB3, CREB5, CREBBP, CREBRF, CREBZF, CREG1, CRELD2, CRIP1, CRIPT, CRIPTO, CRISP3, CRLF3, CRNKL1, CROCCP2, CRPPA, CRTAM, CRTAP, CRTC1, CRY2, CRYBB2P1, CRYM, CRYZ, CRYZL1, CSAD,
CSF1, CSGALNACT1-AS1, CSK, CSKMT, CSMD2, CSMD3, CSNK1D, CSNK1E, CSNK1G1, CSNK1G3, CSNK2A1, CSNK2A2, CSNK2B, CSPP1, CSRNP2, CSRNP3, CST3, CST9, CSTF2T, CSTPP1, CT75, CTBP2, CTDSP1, CTH, CTIF,
CTNNA1, CTNNA1-AS1, CTNNB1, CTNNBL1, CTR9, CTSA, CTSB, CTSC, CTSH, CTSL, CTSV, CTU2, CTXN2, CUEDC1, CUEDC2, CUL4A, CUL9, CUX1, CWC15, CWC22, CWC25, CWC27, CWF19L2, CXADR, CXCL12,
CXCL8, CXXC1, CYB561A3, CYB561D1, CYB561D2, CYB5B, CYB5D2, CYBC1, CYCS, CYFIP1, CYFIP2, CYGB, CYP1B1-AS1, CYP20A1, CYP2E1, CYP4F12, CYP4V2, CYP51A1, CYP51A1-AS1, CYP8B1, CYREN, CYRIB, CYSTM1, CYTH4, CZIB,
CZIB-DT, DAAM1, DAAM2, DAB1, DAB2, DAB2IP, DAGLA, DAP-DT, DAPK2, DARS2, DBNL, DBP, DBR1, DBT, DCAF11, DCAF16, DCAF8, DCDC1, DCDC2, DCHS2, DCK, DCLRE1B, DCLRE1C, DCP1A, DCP1B,
DCP2, DCPH1, DCTD, DCTN2, DCTN5, DCUN1D3, DCUN1D4, DCUN1D5, DDB1, DDIAS, DDOST, DDX1, DDX11, DDX11L10, DDX11L5, DDX18, DDX19A, DDX19A-DT, DDX19B, DDX21, DDX23, DDX24, DDX25, DDX27, DDX39B,
DDX39B-AS1, DDX3X, DDX3Y, DDX46, DDX51, DDX54, DDX55, DDX56, DDX59, DDX59-AS1, DEAF1, DECR2, DEF6, DEFB132, DELE1, DENND11, DENND2B, DENND2D, DENND4B, DENND5B-AS1, DENND6B, DENR, DEPP1, DERA, DERL2,
DESI2, DET1, DFFA, DGAT1, DGAT2, DGCR8, DGKA, DGKG, DGKI, DGKQ, DGUOK, DHDDS, DHFR2, DHPS, DHRS1, DHRS12, DHRS4L1, DHRS7, DHTKD1, DHX16, DHX29, DHX30, DHX32, DHX33, DHX34,
DHX36, DHX40, DHX57, DHX8, DIAPH1, DIAPH2, DIAPH3, DIDO1, DIMT1, DIO1, DIP2C, DIP2C-AS1, DIS3L, DIS3L-AS1, DIS3L2, DISC1, DISP2, DIXDC1, DLAT, DLC1, DLEU2, DLG5, DLL1, DLL4, DLX1,
DLX2, DMAC2L, DMAP1, DMTN, DMWD, DNA2, DNAAF19, DNAAF3, DNAAF5, DNAH11, DNAH14, DNAH5, DNAH8, DNAJA1, DNAJA2, DNAJA2-DT, DNAJB1, DNAJB13, DNAJB14, DNAJB2, DNAJB4, DNAJB6, DNAJC11, DNAJC12, DNAJC14,
DNAJC16, DNAJC19, DNAJC2, DNAJC21, DNAJC24, DNAJC25, DNAJC25-GNG10, DNAJC30, DNAJC5B, DNAJC9-AS1, DNASE1, DNER, DNLZ, DNM1, DNMT1, DNMT3A, DNPEP, DNPEP-AS1, DNPH1, DNTTIP1, DNTTIP2, DOC2A, DOCK4, DOCK6, DOHH,
DOK4, DOLK, DOP1A, DOP1B, DOT1L, DPCD, DPH1, DPH2, DPH5, DPH5-DT, DPH7, DPM1, DPM2, DPM3, DPP3, DPP9, DPY19L1, DPY19L3, DPY19L3-DT, DPY19L4, DR1, DRAM2, DRAP1, DRC12, DRC2,
DRC4, DRC8, DRC9, DRD3, DRG2, DSCC1, DSE, DSEL-AS1, DSG1-AS1, DSG2, DST, DSTYK, DTD1, DTWD1, DTWD2, DTX3, DTX4, DUS1L, DUS2, DUS3L, DUSP6, DUSP7, DVL3, DYM, DYNC1H1,
DYNC2H1, DYNC2I1, DYNC2I2, DYNLL2, DYNLL2-DT, DYNLRB2, DYNLT1, DYNLT2, DYNLT2B, DYNLT3, DYRK1A, DYRK2, DYRK4, DZIP1, E2F3, E2F4, E2F6, EAF1, EBF4, EBLN3P, EBNA1BP2, ECD, ECE2, ECEL1, ECH1,
ECHDC1, ECI1, ECI2, ECSIT, ECT2, EDAR, EDC3, EDC4, EDEM2, EDF1, EDRF1, EDRF1-DT, EEA1, EEF1A1, EEF1A1P23, EEF1D, EEF2, EEFSEC, EEPD1, EFCAB13, EFCAB14, EFCAB7, EFHC1, EFHD1, EFL1,
EFNB1, EFTUD2, EGF, EGLN3, EGOT, EHD1, EHF, EHHADH, EHMT1, EI24, EID2, EIF1, EIF1AD, EIF1B, EIF2AK4, EIF2B1, EIF2B3, EIF2B5, EIF2D, EIF2S1, EIF3B, EIF3D, EIF3F, EIF3G, EIF3H,
EIF3I, EIF3K, EIF3L, EIF3M, EIF4A2, EIF4A3, EIF4E2, EIF4E3, EIF4EBP2, EIF4ENIF1, EIF4G2, EIF4G3, EIF5A2, EIF5B, EIF6, EIPR1, ELAC1, ELAC2, ELAPOR1, ELAVL1, ELF3, ELFN1, ELFN1-AS1, ELK3, ELK4,
ELL, ELMOD2, ELN, ELOA, ELOA-AS1, ELOB, ELOVL2, ELOVL2-AS1, ELP1, ELP6, EMC1, EMC10, EMC2, EMC3, EMC4, EMC7, EMC8, EME1, EME2, EMG1, EMG1-1, EMID1, EMILIN2, EML1, EML3,
EML4, EML6, EMP2, EMX1, ENC1, ENDOV, ENGASE, ENHO, ENKD1, ENKUR, ENO1, ENPP3, ENSG00000063587, ENSG00000064489, ENSG00000100101, ENSG00000105793, ENSG00000105889, ENSG00000111850, ENSG00000115239, ENSG00000116957, ENSG00000119812, ENSG00000120709, ENSG00000124224, ENSG00000124593, ENSG00000125695,
ENSG00000139323, ENSG00000140650, ENSG00000141858, ENSG00000141979, ENSG00000144455, ENSG00000145075, ENSG00000148362, ENSG00000154874, ENSG00000158169, ENSG00000159216, ENSG00000162840, ENSG00000163156, ENSG00000166848, ENSG00000168852, ENSG00000169093, ENSG00000172014, ENSG00000174840, ENSG00000175170, ENSG00000176700, ENSG00000177418, ENSG00000178636, ENSG00000178882, ENSG00000179277, ENSG00000179420, ENSG00000180385,
ENSG00000181135, ENSG00000181227, ENSG00000182621, ENSG00000184220, ENSG00000185168, ENSG00000186301, ENSG00000186854, ENSG00000187534, ENSG00000188002, ENSG00000188185, ENSG00000188365, ENSG00000196295, ENSG00000196605, ENSG00000196741, ENSG00000197099, ENSG00000197536, ENSG00000197670, ENSG00000197943, ENSG00000198948, ENSG00000203321, ENSG00000203497, ENSG00000203761, ENSG00000204060, ENSG00000204121, ENSG00000204709,
ENSG00000205682, ENSG00000206120, ENSG00000206828, ENSG00000212127, ENSG00000213160, ENSG00000213204, ENSG00000213228, ENSG00000213297, ENSG00000213594, ENSG00000213783, ENSG00000213888, ENSG00000213904, ENSG00000214265, ENSG00000214369, ENSG00000214439, ENSG00000214646, ENSG00000214900, ENSG00000215110, ENSG00000215154, ENSG00000215409, ENSG00000215483, ENSG00000215790, ENSG00000216519, ENSG00000216523, ENSG00000217120,
ENSG00000218175, ENSG00000218363, ENSG00000220804, ENSG00000221990, ENSG00000222895, ENSG00000223039, ENSG00000223349, ENSG00000223398, ENSG00000223473, ENSG00000223508, ENSG00000223612, ENSG00000223635, ENSG00000223653, ENSG00000223734, ENSG00000223745, ENSG00000223768, ENSG00000223799, ENSG00000224032, ENSG00000224086, ENSG00000224167, ENSG00000224311, ENSG00000224358, ENSG00000224407, ENSG00000224418, ENSG00000224467,
ENSG00000224482, ENSG00000225046, ENSG00000225067, ENSG00000225138, ENSG00000225264, ENSG00000225442, ENSG00000225506, ENSG00000225511, ENSG00000225513, ENSG00000225640, ENSG00000225650, ENSG00000225880, ENSG00000225905, ENSG00000225969, ENSG00000225975, ENSG00000226068, ENSG00000226133, ENSG00000226200, ENSG00000226242, ENSG00000226314, ENSG00000226580, ENSG00000226747, ENSG00000226819, ENSG00000226864, ENSG00000227028,
ENSG00000227036, ENSG00000227110, ENSG00000227141, ENSG00000227236, ENSG00000227398, ENSG00000227482, ENSG00000227492, ENSG00000227540, ENSG00000227589, ENSG00000227702, ENSG00000227775, ENSG00000227790, ENSG00000227946, ENSG00000227953, ENSG00000228098, ENSG00000228144, ENSG00000228175, ENSG00000228274, ENSG00000228288, ENSG00000228293, ENSG00000228327, ENSG00000228432, ENSG00000228504, ENSG00000228616, ENSG00000228624,
ENSG00000228782, ENSG00000228816, ENSG00000228903, ENSG00000229204, ENSG00000229388, ENSG00000229498, ENSG00000229582, ENSG00000229715, ENSG00000229766, ENSG00000229862, ENSG00000229906, ENSG00000229922, ENSG00000229947, ENSG00000230061, ENSG00000230185, ENSG00000230438, ENSG00000230530, ENSG00000230570, ENSG00000230641, ENSG00000230658, ENSG00000230866, ENSG00000230955, ENSG00000231113, ENSG00000231170, ENSG00000231294,
ENSG00000231304, ENSG00000231703, ENSG00000231770, ENSG00000231808, ENSG00000231856, ENSG00000231933, ENSG00000232059, ENSG00000232202, ENSG00000232445, ENSG00000232504, ENSG00000233044, ENSG00000233098, ENSG00000233396, ENSG00000233492, ENSG00000233720, ENSG00000233780, ENSG00000233825, ENSG00000233975, ENSG00000234076, ENSG00000234177, ENSG00000234233, ENSG00000234279, ENSG00000234494, ENSG00000234509, ENSG00000234678,
ENSG00000234688, ENSG00000235010, ENSG00000235042, ENSG00000235084, ENSG00000235151, ENSG00000235214, ENSG00000235237, ENSG00000235354, ENSG00000235494, ENSG00000235663, ENSG00000235685, ENSG00000235790, ENSG00000235910, ENSG00000236008, ENSG00000236255, ENSG00000236307, ENSG00000236352, ENSG00000236445, ENSG00000236519, ENSG00000236617, ENSG00000236816, ENSG00000236908, ENSG00000237021, ENSG00000237027, ENSG00000237126,
ENSG00000237166, ENSG00000237193, ENSG00000237298, ENSG00000237301, ENSG00000237490, ENSG00000237601, ENSG00000238123, ENSG00000238132, ENSG00000238166, ENSG00000238221, ENSG00000238287, ENSG00000238290, ENSG00000239969, ENSG00000240216, ENSG00000240429, ENSG00000240875, ENSG00000241975, ENSG00000242073, ENSG00000242337, ENSG00000243243, ENSG00000243498, ENSG00000243501, ENSG00000244036, ENSG00000244167, ENSG00000244541,
ENSG00000244573, ENSG00000244627, ENSG00000244879, ENSG00000245059, ENSG00000245281, ENSG00000245468, ENSG00000245552, ENSG00000245750, ENSG00000245910, ENSG00000245958, ENSG00000246250, ENSG00000246334, ENSG00000247199, ENSG00000247324, ENSG00000247570, ENSG00000247699, ENSG00000247735, ENSG00000247844, ENSG00000248121, ENSG00000248161, ENSG00000248222, ENSG00000248275, ENSG00000248350, ENSG00000248461, ENSG00000248503,
ENSG00000248755, ENSG00000248925, ENSG00000249216, ENSG00000249249, ENSG00000249262, ENSG00000249540, ENSG00000249673, ENSG00000249679, ENSG00000249740, ENSG00000249898, ENSG00000249956, ENSG00000250264, ENSG00000250299, ENSG00000250357, ENSG00000250522, ENSG00000251079, ENSG00000251151, ENSG00000251161, ENSG00000251298, ENSG00000251396, ENSG00000251680, ENSG00000251685, ENSG00000252192, ENSG00000252211, ENSG00000252850,
ENSG00000253217, ENSG00000253395, ENSG00000253445, ENSG00000253477, ENSG00000253535, ENSG00000253603, ENSG00000253633, ENSG00000253669, ENSG00000253720, ENSG00000253882, ENSG00000254670, ENSG00000254678, ENSG00000254699, ENSG00000254732, ENSG00000254762, ENSG00000254779, ENSG00000254854, ENSG00000254929, ENSG00000255054, ENSG00000255136, ENSG00000255145, ENSG00000255182, ENSG00000255236, ENSG00000255254, ENSG00000255267,
ENSG00000255292, ENSG00000255339, ENSG00000255432, ENSG00000255439, ENSG00000255508, ENSG00000255517, ENSG00000255585, ENSG00000255790, ENSG00000255835, ENSG00000255992, ENSG00000256028, ENSG00000256030, ENSG00000256100, ENSG00000256164, ENSG00000256514, ENSG00000256566, ENSG00000256591, ENSG00000256594, ENSG00000256632, ENSG00000256825, ENSG00000256861, ENSG00000256966, ENSG00000257135, ENSG00000257155, ENSG00000257327
